ARID4A
Homo sapiens, miEAA, miRTarBase mature

microRNAs (9):
- hsa-miR-548d-3p
- hsa-miR-548h-3p
- hsa-miR-21-5p
- hsa-miR-548ac
- hsa-miR-335-5p
- hsa-miR-548bb-3p
- hsa-miR-548z
- hsa-miR-6771-3p
- hsa-miR-548as-3p
